# 1,7-O-DIACETYLMETHYLGEOPYXIN A

Organism: Homo sapiens
Source: DGIdb

Targets (4):
- IDH1 (isocitrate dehydrogenase (NADP(+)) 1): DTC
- TARDBP (TAR DNA binding protein): DTC
- ATXN2 (ataxin 2): DTC
- PAX8 (paired box 8): DTC
